# PHENOTHIAZINE CTD 00001521

Organism: Homo sapiens
Source: Enrichr library DSigDB
Set type: genes related to a drug: targets, kinase assay hits, perturbation signatures and literature links
Resource: http://tanlab.ucdenver.edu/DSigDB/DSigDBv1.0/

Genes (18):
ALOX12, ALOX15, ALOX15B, AR, BAZ2B, DRD2, EHMT2, ESR1, GAA, ITGA4, KLK3, MAPT, NFE2L2, NOX1, NR1I2, PPARG, RACGAP1, TDP1
